Organism: Homo sapiens
Source: Harmonizome dataset HMDB Metabolites of Enzymes
Set type: metabolite
Association: protein-metabolite associations by manual literature curation
Measurement: association by literature curation

Genes (19):
- GSTT2B (glutathione S-transferase theta 2B)
- GSTM4 (glutathione S-transferase mu 4)
- GSTM3 (glutathione S-transferase mu 3)
- GSTO1 (glutathione S-transferase omega 1)
- GSTM2 (glutathione S-transferase mu 2)
- MGST2 (microsomal glutathione S-transferase 2)
- GSTK1 (glutathione S-transferase kappa 1)
- GSTA4 (glutathione S-transferase alpha 4)
- GSTO2 (glutathione S-transferase omega 2)
- GSTM1 (glutathione S-transferase mu 1)
- GSTA1 (glutathione S-transferase alpha 1)
- GSTM5 (glutathione S-transferase mu 5)
- GSTP1 (glutathione S-transferase pi 1)
- GSTA2 (glutathione S-transferase alpha 2)
- GSTT1 (glutathione S-transferase theta 1)
- MGST1 (microsomal glutathione S-transferase 1)
- MGST3 (microsomal glutathione S-transferase 3)
- GSTA5 (glutathione S-transferase alpha 5)
- GSTA3 (glutathione S-transferase alpha 3)

Set: S-(2-Chloroacetyl)glutathione
A peptide that has formula C12H18ClN3O7S. (Chemical Entities of Biological Interest Ontology, CHEBI_34959)
Link: http://www.hmdb.ca/metabolites/HMDB60505
